GO term: bitter taste receptor activity
Species: Drosophila melanogaster
Database: Gene Ontology annotations
Description: Combining with soluble bitter compounds to initiate a change in cell activity. These receptors are responsible for the sense of bitter taste.
Identifier: GO:0033038
Parent terms: is a taste receptor activity
Aspect: molecular function
Evidence codes: IDA direct assay

Shown not to apply (1):
- TrpA1 (Transient receptor potential cation channel A1): enables, IDA PMID:20404155
